PMC3136937__F4
Homo sapiens, Harmonizome dataset PFOCR Pathway Figure Associations 2023

Identification and Analysis of Signaling Networks Potentially Involved in Breast Carcinoma Metastasis to the Brain (Pathway Figure Optical Character Recognition, )

Study: PMC3136937
Link: https://pfocr.wikipathways.org/figures/PMC3136937__F4.html
Set type: pathway

Genes (19):
ASB9, NASP, SPMIP8, ZMAT3, XRCC6, TP53, SLC6A6, HNRNPA2B1, VHL, HSBP1, ENG, CDC37L1, VIM, TRIAP1, HSPA1B, MB, RPS3, PGLYRP1, RPS10
